Organism: Rattus norvegicus
Source: miEAA, miRWalk GO mature

microRNAs (5):
rno-miR-30b-5p, rno-miR-30d-5p, rno-miR-30e-5p, rno-miR-30a-5p, rno-miR-30c-5p

microRNA set: GO0005669 transcription factor tfiid complex
